Organism: Homo sapiens
Source: Enrichr library BioPlex 2017
Set type: proteins that physically interact with the named protein or belong to its complex
Resource: http://bioplex.hms.harvard.edu/

Genes (23):
NPC1, RETSAT, SLC12A9, LNPK, ATG9A, SNX13, OSBPL8, SC5D, MFSD8, SLC30A6, SLC30A5, DOLK, TMEM143, BMPR1B, FAM241B, MBOAT7, SPPL3, TMEM63B, GHITM, SLC6A8, CYP2S1, TMEM63A, ATP13A3

Set: TPRA1
